# oxidoreductase activity, acting on paired donors, with incorporation or reduction of molecular oxygen, 2-oxoglutarate as one donor, and incorporation of one atom each of oxygen into both donors (GO:0016706)

Organism: Drosophila melanogaster
Source: FlyEnrichr library GO Molecular Function 2018
Set type: genes annotated to a Gene Ontology molecular function

Genes (9):
Kdm4A, JMJD6, Kdm4B, CG17807, fid, sud1, Phyhd1, Tet, Hph
